# RT-112

Organism: Homo sapiens
Source: Harmonizome dataset GDSC Cell Line Gene Expression Profiles
Set type: cell line
Association: gene-cell line associations by differential expression of gene across cell lines
Measurement: gene expression by microarray

Human urinary bladder transitional cell carcinoma established from the transitional cell carcinoma histological grade G2 excised from a female patient with untreated primary urinary bladder carcinoma in 1973. (BRENDA Tissue and Enzyme Source Ontology, BTO_0003724)

High expression (167):
BLCAP, TACC3, GKN1, FSTL4, FABP4, PFKL, BCAP31, SNCG, UPK1A, TRAK1, DUSP9, SRC, USP47, SRGAP3, IVL, ALS2CL, KRT13, CLCA4, DUOX1, FER1L4, SLC75A1, SH3BP1, DTX4, PSPN, ADD1,
MTUS2, CDRT4, FLII, DHRS2, KCNJ15, MPRIP, PGLYRP4, RXRA, ALDH1L1, KRT35, CNN2, CNGA1, ATF3, RGS12, SSH3, CYP3A43, SRD5A2, TMPRSS4, MORC3, PDXK, EPHB6, BCAT2, ATP5PF, PDYN, ZNF750,
SORL1, SRSF6, CYP3A5, SDC1, CFH, SEPTIN8, PREP, RAPGEFL1, TUBG2, RIPK4, SLC14A1, STXBP2, LPCAT4, YWHAB, PEMT, TIAM1, ALOX5, ZNF552, MMP28, PIGP, VILL, IL20RA, GPD1L, CTSH, CYP4F12,
FOSB, LYPD3, PCGF3, MMP12, MYH1, SRF, ZNF219, LY6D, GORASP1, UPK1B, CFHR2, SLC2A6, CASQ1, SETD4, SUMO3, ASCC2, MMRN2, REPS1, MECOM, CAMK2G, SIM2, PLXNA1, LGMN, GBX2, SUN2,
S100A9, MAOA, MPZL2, KATNIP, EPHA1, HOXD12, GBP2, KLHL29, ARAP2, GALNT1, SLC41A3, MVK, SLC15A1, AADAC, TNFAIP2, EVPL, SRPX2, ASIC3, SIK1, PCDH1, CYP4B1, PDHA2, KIR3DX1, PRRG4, FCGR3B,
SKIL, HCAR3, MMP1, TRIM29, ITGB4, NDRG2, FGFR3, MMP10, ULK4, EPN2, PCNT, DOT1L, CEACAM1, VIPR1, MTMR8, FLRT3, WWP1, KRT4, COG7, BAIAP3, TP53TG1, DHRS3, NR1I3, DLK2, EFCAB14,
CHIT1, ADCY6, MAPK7, MAP2K7, CBX7, CTNNBIP1, DRC3, COQ8B, KRT23, FBLN1, FLJ13224, SREBF1, ACAA1, POU2F3, HPGD, PIGG, F5

Low expression (125):
GAR1, LSM1, NUDT6, SLC25A51, VIM, SAA4, IMPDH1, BTN2A2, RASSF1, PARP6, ATXN7, PSIP1, EIF4E, TMEM177, FGL1, PRKAB1, ARIH2, SLC16A1, ZMAT3, CDK6, CREM, ENPEP, RAP1GDS1, FER, PGM1,
TUBA3C, ANKRD17, TGM2, UTP3, SRP72, NLRX1, RGS14, COL3A1, H2BC9, MGC2889, SALL2, NUP98, FUT2, H2AC11, ALB, GRSF1, LRRC15, ALDH2, GALC, IRF7, KIF1A, COL9A2, HRK, ATP6V1B2, AIMP1,
ERCC4, NOAZFP, CDKAL1, PAQR3, NEUROD4, SNX15, ACAA2, COPS4, PLIN2, HTR2A, SLC39A14, SERPINI1, TIMM10B, B4GALNT1, POLR2B, ZNF281, RASSF4, RCHY1, CASD1, SAP30, AFF4, EMC6, SYNC, STAG3, MSN,
EIF5A2, GATB, MYL6B, SALL1, PRKACG, WRN, VWA5A, NRXN1, PALS2, H2BC5, APOE, INTS12, CRYBG2, UBE2D3, ELN, ABCE1, IP6K1, CYP2E1, TAF10, USP32, TMEM144, ZFHX4, LEPROTL1, KPNA4, TRAF6,
GLRX, BAG2, CCDC51, DNAJB14, MTHFD2L, MRPS30, DDX43, ELAC2, RUNX3, H2BC8, ANXA6, ME2, NUDT3, KHDRBS3, ZC3H13, PGK2, AGTPBP1, TWF2, RBM28, RANGRF, H2AZ1, PSMB6, TUBB6, BDNF, TRIM3
